Organism: Macaca mulatta
Source: Gene Ontology annotations
Aspect: biological process
Evidence codes: IEA electronic annotation

Genes annotated directly: involved in, IEA (5):
- FGFR2 (fibroblast growth factor receptor 2)
- NEUROD1 (neuronal differentiation 1)
- NIPBL (NIPBL cohesin loading factor)
- NOG (noggin)
- RBP4 (retinol binding protein 4)

Further genes annotated to more specific terms (103):
- ATP8A2 (ATPase phospholipid transporting 8A2)
- DNAAF1 (dynein axonemal assembly factor 1)
- PKD2 (polycystin 2, transient receptor potential cation channel)
- HOXC11 (homeobox C11)
- HPN (hepsin)
- HOXA1 (homeobox A1)
- FOXF2 (forkhead box F2)
- KCNQ1 (potassium voltage-gated channel subfamily Q member 1)
- GSC (goosecoid homeobox)
- TH (tyrosine hydroxylase)
- EFEMP1 (EGF containing fibulin extracellular matrix protein 1)
- COL2A1 (collagen type II alpha 1 chain)
- ATP6V1B1 (ATPase H+ transporting V1 subunit B1)
- MYO6 (myosin VI)
- SOX17 (SRY-box transcription factor 17)
- PLS1 (plastin 1)
- OTOP1 (otopetrin 1)
- MFAP2 (microfibril associated protein 2)
- EPHB2 (EPH receptor B2)
- SOX11 (SRY-box transcription factor 11)
- CHD7 (chromodomain helicase DNA binding protein 7)
- CLRN2 (clarin 2)
- WHRN (whirlin)
- FBN1 (fibrillin 1)
- FZD5 (frizzled class receptor 5)
- FOXH1 (forkhead box H1)
- EIF4A3 (eukaryotic translation initiation factor 4A3)
- HES1 (hes family bHLH transcription factor 1)
- APLNR (apelin receptor)
- DVL1 (dishevelled segment polarity protein 1)
- TMIE (transmembrane inner ear)
- SOX9 (SRY-box transcription factor 9)
- HOXD3 (homeobox D3)
- NOTCH1 (notch receptor 1)
- ZIC3 (Zic family member 3)
- A0A5F8A5A0
- ASB2 (ankyrin repeat and SOCS box containing 2)
- TGFBR2 (transforming growth factor beta receptor 2)
- NECTIN1 (nectin cell adhesion molecule 1)
- EDNRA (endothelin receptor type A)
- DVL2 (dishevelled segment polarity protein 2)
- FOLR1 (folate receptor alpha)
- FOXF1 (forkhead box F1)
- ID2 (inhibitor of DNA binding 2)
- MTHFD1L (methylenetetrahydrofolate dehydrogenase (NADP+ dependent) 1 like)
- HOXD9 (homeobox D9)
- MYO3B (myosin IIIB)
- POU3F4 (POU class 3 homeobox 4)
- A0A1D5QN46
- HIPK1 (homeodomain interacting protein kinase 1)
- CRB2 (crumbs cell polarity complex component 2)
- RYR2 (ryanodine receptor 2)
- SPARC (secreted protein acidic and cysteine rich)
- MFAP5 (microfibril associated protein 5)
- HOXB4 (homeobox B4)
- TPRN (taperin)
- STRA6 (signaling receptor and transporter of retinol STRA6)
- HOXD11 (homeobox D11)
- NEUROG1 (neurogenin 1)
- PROX1 (prospero homeobox 1)
- EYA1 (EYA transcriptional coactivator and phosphatase 1)
- PDGFRA (platelet derived growth factor receptor alpha)
- IHH (Indian hedgehog signaling molecule)
- TBX2 (T-box transcription factor 2)
- HOXA3 (homeobox A3)
- SMO (smoothened, frizzled class receptor)
- ENG (endoglin)
- SOD1 (superoxide dismutase 1)
- HOXC4 (homeobox C4)
- HOXC9 (homeobox C9)
- TIFAB (TIFA inhibitor)
- CTNNB1 (catenin beta 1)
- OSR1 (odd-skipped related transcription factor 1)
- MESP1 (mesoderm posterior bHLH transcription factor 1)
- DSCAML1 (DS cell adhesion molecule like 1)
- ACVR1 (activin A receptor type 1)
- HOXB9 (homeobox B9)
- PPP1R35 (protein phosphatase 1 regulatory subunit 35)
- NECTIN3 (nectin cell adhesion molecule 3)
- TBX20 (T-box transcription factor 20)
- IRX5 (iroquois homeobox 5)
- SIX2 (SIX homeobox 2)
- HOXA11 (homeobox A11)
- HOXA4 (homeobox A4)
- VANGL2 (VANGL planar cell polarity protein 2)
- DNAAF19 (dynein axonemal assembly factor 19)
- CCDC39 (coiled-coil domain 39 molecular ruler complex subunit)
- TTC39C (tetratricopeptide repeat domain 39C)
- KDM2B (lysine demethylase 2B)
- LRIG1 (leucine rich repeats and immunoglobulin like domains 1)
- DLL1 (delta like canonical Notch ligand 1)
- HIPK2 (homeodomain interacting protein kinase 2)
- FBN2 (fibrillin 2)
- SOBP (sine oculis binding protein homolog)
- MEGF8 (multiple EGF like domains 8)
- NPHP3 (nephrocystin 3)
- TBX3 (T-box transcription factor 3)
- DYNC2I1 (dynein 2 intermediate chain 1)
- NOTCH2 (notch receptor 2)
- LHX1 (LIM homeobox 1)
- SIX3 (SIX homeobox 3)
- GATA4 (GATA binding protein 4)
- PHACTR4 (phosphatase and actin regulator 4)

GO term: embryonic organ morphogenesis
Morphogenesis, during the embryonic phase, of a tissue or tissues that work together to perform a specific function or functions. Morphogenesis is the process in which anatomical structures are generated and organized. Organs are commonly observed as visibly distinct structures, but may also exist as loosely associated clusters of cells that work together to perform a specific function or functions.
Identifier: GO:0048562
Parent terms: is a animal organ morphogenesis; is a embryonic morphogenesis; part of embryonic organ development
Child terms with annotated genes: embryonic heart tube morphogenesis (28); ear morphogenesis (35); embryonic eye morphogenesis (17); embryonic digestive tract morphogenesis (6); notochord morphogenesis (2); embryonic skeletal system morphogenesis (30); otic vesicle morphogenesis (1)
